Organism: Homo sapiens
Source: Rat Genome Database disease ontology annotations
Evidence codes: EXP inferred from experiment; IAGP association of genotype and phenotype; ISO sequence orthology; ISS sequence or structural similarity

Genes annotated directly (1):
- AHI1 (Abelson helper integration site 1): EXP from CTD; IAGP from ClinVar; IAGP from OMIM; 21 more

Disease: Joubert syndrome 3
A Joubert syndrome that has material basis in homozygous mutation in the AHI1 gene on chromosome 6q23.3.
Identifier: DOID:0110998
Synonyms: AHI1-RELATED CONDITION; JBTS3
Parent terms: is a Joubert syndrome; is a ocular motility disease; is a Muscle Hypotonia
